Organism: Homo sapiens
Source: Enrichr library Rummagene kinases
Set type: gene sets mined from supplementary tables of open-access papers
Resource: https://rummagene.com/

Genes (221):
ABTB3, ACTR6, ADAM23, ADAMTS4, AHCYL2, AKAP7, AKR1C1, AKR1C2, AKR1C3, AKR1C4, AMACR, ANKRD13D, ANO8, AP1G1, APC2, ARHGDIG, ASB1, ATG9B, ATN1, ATP6V1H, BRD4, BRI3BP, BSCL2, C1R, CAMK2G,
CARS1, CCDC61, CDKN1B, CEBPB, CEL, CEP290, CEP85, CFAP410, CFP, CHD5, CHD9, CLCN2, CLOCK, CLUH, CPNE7, CPSF7, CTSL, CTSV, CYB5D1, CYP46A1, DDX11, DDX11L8, DDX12P, DHODH, DNAJB11,
DNAJC19, DYNC2I1, EDA, EGR1, EIF3C, EIF3CL, ELFN2, FAM193B, FAM217B, FASTKD1, FBXO10, FBXO38, FGF5, FMC1, FMC1-LUC7L2, FST, FYRD1, GAS2L1, GBP1, GBP2, GBP3, GID8, GMFB, GNAO1, GPC2,
GRAP, GRAPL, GTF2H2, GTF2H2C, GTF2H2C_2, GTF2IRD2, GTF2IRD2B, GTF3C1, HBA1, HBA2, HBB, HBD, HBE1, HDAC4, HDDC2, HES2, HNRNPM, HOXB7, IARS1, IDH3B, IFI27, IFI27L1, IFI27L2, IQGAP1, IVD,
KCNH4, KCNK3, KIF15, KPNA6, KRCC1, LDB2, LIME1, LRFN3, LRRK1, LYSMD2, MAP3K5, MATCAP2, METTL14, MFSD11, MLF1, MND1, MVD, MYCBP2, NAA40, NFKBIE, NLRP2, NLRP7, NRBP2, NUDCD3, NUP85,
NUP98, OPN3, OXSR1, P3H4, P4HA2, PAFAH2, PARN, PARP1, PAWR, PCF11, PDK3, PEX19, PLEKHO1, PLK4, PLXND1, PNN, PNPO, POLDIP3, POLQ, POU2F1, POU5F1, POU5F1B, PPIL6, PPP1R37, PRKCD,
PRKRIP1, PSPH, PTPRE, PTPRS, RAD18, RGS14, RNF141, RNF19A, RPP25L, RTN1, SECISBP2, SEMA4G, SENP1, SHC3, SHOX2, SIRT5, SLC18B1, SLC25A53, SLC44A1, SMARCD1, SMARCD2, SMIM14, SOWAHC, SPIDR, SPRING1,
SSBP3, STEAP3, STIMATE, STK11, SUCLA2, SYN2, TANGO2, TASOR, TATDN3, TENT4A, TERF2, THADA, THOC6, TMEM182, TMEM185A, TMEM54, TMEM68, TNFAIP2, TNFAIP3, TNFSF14, TNPO3, TNS2, TOM1, TRAPPC12, TRIM50,
TSHZ3, TTLL4, U2AF2, UBFD1, UBR3, UMAD1, UQCR11, USP47, VSIR, WDR6, WSB1, YPEL2, ZFHX3, ZNF217, ZNF251, ZNF266, ZNF382, ZNF561, ZNF562, ZNF605, ZNF608

Gene set: PMC9640600-42003 2022 4169 MOESM5 ESM.xlsx-Sheet1-HPAEC UNIQUE In Disease Signature Not In BMPR2 BMPR2
Study: PMC9640600
